Ningaui ridei: curated Gene Ontology annotations
Source: UniProt-GOA
Evidence codes: ISS sequence or structural similarity

mitochondrial inner membrane (cellular component, GO:0005743)
- MT-CYB (Cytochrome b): located in, ISS
